Rivaroxaban
Homo sapiens, DSigDB

Evidence: text mining of abstracts

Genes named with it (13):
- BID (BH3 interacting domain death agonist): PMID 24221832, 24508420, 24204920, 24382036, 24291856, 22575324
- NNT (nicotinamide nucleotide transhydrogenase): PMID 24330006, 24154501, 23812923, 22771555, 22161375
- TFRC (transferrin receptor): PMID 23068568, 24993123, 24452610, 24449213, 24624928, 24624928
- HBB (hemoglobin subunit beta): PMID 24768192, 22229185, 22584072, 23339956, 24346690, 23456539
- F9 (coagulation factor IX): PMID 23809116, 21164526, 23089710, 23378569, 23822763, 23540987
- PLAT (plasminogen activator, tissue type): PMID 23313382, 24969949, 24346690, 20410831, 24984746
- CYGB (cytoglobin): PMID 23999929, 19838770, 22495943, 22122181, 22371104, 22997573
- CYP2C8 (cytochrome P450 family 2 subfamily C member 8): PMID 22122181, 22122181, 21822144, 23855519, 23305158, 24986003
- PLA2G15 (phospholipase A2 group XV): PMID 24022544, 23711804, 22871192, 22077192, 23747777, 23043126
- CDT1 (chromatin licensing and DNA replication factor 1): PMID 22270945, 22958812, 22958812, 23206451, 22534269, 22495943
- F3 (coagulation factor III, tissue factor): PMID 23089710, 23378569, 24356656, 22813718, 23053307, 24401946
- ARSA (arylsulfatase A): PMID 22922182, 23083002, 24009224, 21286676, 24957306
- HLP (hyperkeratosis lenticularis perstans): PMID 22270945, 22534269, 21848931, 24259602, 24382036, 24463058
